# prostaglandin transport

Organism: Homo sapiens
Source: Gene Ontology annotations
Aspect: biological process
Evidence codes: IBA biological aspect of ancestor; IDA direct assay; IEA electronic annotation; IMP mutant phenotype

The directed movement of prostaglandins into, out of or within a cell, or between cells, by means of some agent such as a transporter or pore.

Genes annotated directly (12):
- SLC22A6 (solute carrier family 22 member 6): involved in, IDA PMID:11907186; IEA
- SLC22A1 (solute carrier family 22 member 1): involved in, IDA PMID:11907186
- SLCO4A1 (solute carrier organic anion transporter family member 4A1): involved in, IEA
- ABCC4 (ATP binding cassette subfamily C member 4 (PEL blood group)): involved in, IMP PMID:15364914
- SLC22A11 (solute carrier family 22 member 11): involved in, IDA PMID:11907186
- SLCO2B1 (solute carrier organic anion transporter family member 2B1): involved in, IEA
- SLC22A2 (solute carrier family 22 member 2): involved in, IDA PMID:11907186
- SLC22A7 (solute carrier family 22 member 7): involved in, IDA PMID:11907186; IEA
- SLCO3A1 (solute carrier organic anion transporter family member 3A1): involved in, IDA PMID:14631946; IBA; IEA
- SLCO2A1 (solute carrier organic anion transporter family member 2A1): involved in, IBA
- SLCO1B1 (solute carrier organic anion transporter family member 1B1): involved in, IEA
- SLC22A8 (solute carrier family 22 member 8): involved in, IDA PMID:11907186

Further genes annotated to more specific terms (2):
LEP, NOS2

Identifier: GO:0015732
Parent terms: is a fatty acid transport; is a icosanoid transport
Child terms with annotated genes: prostaglandin secretion (3)
